Organism: Arabidopsis thaliana
Source: Gene Ontology annotations
Aspect: biological process
Evidence codes: IBA biological aspect of ancestor; IDA direct assay; IGI genetic interaction; IMP mutant phenotype

Genes annotated directly (4):
- EOL1 (ETO1-like 1): acts upstream of or within, IDA PMID:15118728 | involved in, IBA
- EOL2 (ETO1-like 2): acts upstream of or within, IDA PMID:15118728; IGI with EOL1 PMID:18808454 | involved in, IBA
- ETO1 (tetratricopeptide repeat (TPR)-containing protein): acts upstream of or within, IDA PMID:15118728 | involved in, IBA
- SWEETIE (HEAT repeat-containing protein): involved in, IMP PMID:18452589

Further genes annotated to more specific terms (5):
AT1G80360, MKK5, NEK5, TPST, XBAT32

GO term: regulation of ethylene biosynthetic process
Any process that modulates the frequency, rate, or extent of an ethylene biosynthetic process.
Identifier: GO:0010364
Parent terms: is a regulation of olefin biosynthetic process
Regulates: regulates ethylene biosynthetic process
Child terms with annotated genes: positive regulation of ethylene biosynthetic process (1); negative regulation of ethylene biosynthetic process (4)
